Voltage-gated potassium channel Kv7.3 (KCNQ3)
Therapeutic Target Database, clinical trial target

Gene: KCNQ3
Synonyms: Voltage-gated potassium channel subunit Kv7.3; Potassium channel alpha subunit KvLQT3; Potassium channel KQT-like 3; KQT-like 3; KCNQ3; K+ channel KCNQ3
Class: Voltage-gated ion channel
Function: Probably important in the regulation of neuronal excitability. Associates with KCNQ2 or KCNQ5 to form a potassium channel with essentially identical properties to the channel underlying the native M-current, a slowly activating and deactivating potassium conductance which plays a critical role in determining the subthreshold electrical excitability of neurons as well as the responsiveness to synaptic inputs.

Drugs by highest clinical status
Approved: Retigabine (modulator)
Phase 3: Linopirdine (modulator)
Phase 2: ICA-105665 (activator)
Phase 1: XEN1101 (activator)
Preclinical: ICA-69673 (modulator)
Investigative: PD-32577 (inhibitor); [14C]TEA (blocker (channel blocker))
